Organism: Xenopus laevis
Source: Alliance of Genome Resources disease annotations
Evidence codes: IEA electronic annotation

Associated genes (1):
- rit1.L (Ras-like without CAAX 1 L homeolog): implicated via orthology, IEA based on RIT1 (Hsa)

Disease: Noonan syndrome 8
A Noonan syndrome that has material basis in caused by heterozygous mutation in the RIT1 gene on chromosome 1q22.
Identifier: DOID:0060586
Synonyms: NS8; RIT1-RELATED CONDITION
Parent terms: is a autosomal dominant disease; is a Noonan syndrome
